REACTOME_MHC_CLASS_II_ANTIGEN_PRESENTATION
Mus musculus, MSigDB 2026.2.Mm, Reactome pathways

MHC class II antigen presentation

Exact source: R-MMU-2132295

Members (108):
Lag3, Tubb1, Sec31a, Sec24a, Tuba1c, Dync1i1, Dync1li1, Ap1g1, Dnm2, Dctn1, Ctsa, Ap2s1, H2-Ea, Dync1i2, Dctn5, Tuba3a, Actr10, Ap2a2, Kif5a, Ctso, Ctsh, Dctn4, Tubal3, Kif2a, Tubb4a,
Sec13, Dctn3, Kif23, Kifap3, Rilp, Ap2m1, Dync1h1, Cltc, Kif2c, Ap2b1, Kif3a, Sec24c, Tuba1a, Kif15, Cenpe, Dnm3, Tubb3, Ctss, Dynll1, Ctsf, Klc3, Ctsd, Kif2b, Ctsc, Tubb6,
Ap1m2, Osbpl1a, Kif3b, Canx, H2-Eb2, Ifi30, Kif3c, H2-Eb1, Ctsb, H2-Ob, Kif18a, Ap1s1, H2-DMb1, Arf1, Sec23a, Tuba1b, Kif20a, Actr1b, H2-DMa, Tuba4a, Tuba3b, Tuba8, Kif5b, Dync1li2, Dctn6,
Ap2a1, Cd74, Tubb2a, Ctsl, Dynll2, Sec24d, Ctse, Ctsk, Sar1b, Racgap1, Kif4, Dnm1, Sh3gl2, Rab7, H2-Oa, Ap1b1, Sptbn2, Ap1s3, Dctn2, Klc4, Kif11, Lgmn, Klc1, Sec24b, Tubb2b,
Kif22, Kif26a, Actr1a, Tubb4b, Clta, Ap1s2, Ap1m1, Klc2
